Organism: Homo sapiens
Source: DGIdb

Targets (6):
- ITGB8 (integrin subunit beta 8): inhibitor; ChEMBL
- ITGB1 (integrin subunit beta 1): inhibitor; ChEMBL
- ITGB3 (integrin subunit beta 3): inhibitor; ChEMBL
- ITGB5 (integrin subunit beta 5): inhibitor; ChEMBL
- ITGAV (integrin subunit alpha V): inhibitor; ChEMBL, TTD
- ITGB6 (integrin subunit beta 6): inhibitor; ChEMBL

Compound: ABITUZUMAB
